Organism: Homo sapiens
Source: Enrichr library Virus-Host PPI P-HIPSTer 2020
Set type: human proteins that interact, or are predicted to interact, with a virus or viral protein
Resource: http://phipster.org/

Genes (9):
- GRB2 (growth factor receptor bound protein 2)
- NPM1 (nucleophosmin 1)
- TICAM1 (TIR domain containing adaptor molecule 1)
- MAVS (mitochondrial antiviral signaling protein)
- ELAVL1 (ELAV like RNA binding protein 1)
- STAT1 (signal transducer and activator of transcription 1)
- B2M (beta-2-microglobulin)
- STAT3 (signal transducer and activator of transcription 3)
- TP53 (tumor protein p53)

Gene set: Hepatitis C virus subtype 1a NS5B RNA-dependent RNA polymerase
